Organism: Homo sapiens
Source: DGIdb

Targets (13):
- ABCB1 (ATP binding cassette subfamily B member 1): PharmGKB
- CYP1A2 (cytochrome P450 family 1 subfamily A member 2): DTC
- CYP2B6 (cytochrome P450 family 2 subfamily B member 6): PharmGKB
- CYP2C19 (cytochrome P450 family 2 subfamily C member 19): DTC
- CYP2C9 (cytochrome P450 family 2 subfamily C member 9): DTC
- CYP2D6 (cytochrome P450 family 2 subfamily D member 6 (gene/pseudogene)): DTC
- CYP3A4 (cytochrome P450 family 3 subfamily A member 4): DTC
- FAS (Fas cell surface death receptor): inhibitor; ChEMBL
- MPO (myeloperoxidase): NCI
- MRPL36 (mitochondrial ribosomal protein L36): inhibitor; ChEMBL
- RPSA (ribosomal protein SA): inhibitor; ChEMBL
- SLCO1B1 (solute carrier organic anion transporter family member 1B1): PharmGKB
- TNF (tumor necrosis factor): PharmGKB

Compound: PYRAZINAMIDE
